Structure: adult mouth
Species: Drosophila melanogaster
Database: Alliance of Genome Resources curated wild-type expression
Description: The opening of the adult alimentary canal in the tip of the labrum.
Identifier: FBbt:00003126
Parent terms: is a multicellular structure; part of adult alimentary canal

Genes expressed here (5):
- Gr22c (Gustatory receptor 22c): (adult stage, in situ reporter) PMID:15210117
- Gr2a (Gustatory receptor 2a): (adult stage, in situ reporter) PMID:15210117
- Gr32a (Gustatory receptor 32a): (adult stage, in situ reporter) PMID:15210117
- Gr47a (Gustatory receptor 47a): (adult stage, in situ reporter) PMID:15210117
- Gr66a (Gustatory receptor 66a): (adult stage, in situ reporter) PMID:15210117
